# GO0006952 defense response

Organism: Homo sapiens
Source: miEAA, miRWalk GO mature

microRNAs (74):
- hsa-let-7b-5p
- hsa-miR-1-3p
- hsa-miR-100-5p
- hsa-miR-106b-5p
- hsa-miR-10a-5p
- hsa-miR-10b-5p
- hsa-miR-122-5p
- hsa-miR-1226-3p
- hsa-miR-1229-3p
- hsa-miR-124-3p
- hsa-miR-125b-5p
- hsa-miR-128-3p
- hsa-miR-1296-5p
- hsa-miR-130b-5p
- hsa-miR-132-3p
- hsa-miR-146a-5p
- hsa-miR-146b-5p
- hsa-miR-148b-3p
- hsa-miR-149-5p
- hsa-miR-155-5p
- hsa-miR-16-5p
- hsa-miR-181a-5p
- hsa-miR-181c-5p
- hsa-miR-183-5p
- hsa-miR-18a-3p
- hsa-miR-192-5p
- hsa-miR-193b-3p
- hsa-miR-197-3p
- hsa-miR-203a-3p
- hsa-miR-205-5p
- hsa-miR-21-5p
- hsa-miR-215-5p
- hsa-miR-22-3p
- hsa-miR-221-3p
- hsa-miR-23b-3p
- hsa-miR-25-3p
- hsa-miR-26b-5p
- hsa-miR-27a-3p
- hsa-miR-296-3p
- hsa-miR-30a-5p
- hsa-miR-30d-5p
- hsa-miR-31-3p
- hsa-miR-324-3p
- hsa-miR-324-5p
- hsa-miR-326
- hsa-miR-328-3p
- hsa-miR-330-5p
- hsa-miR-331-3p
- hsa-miR-335-5p
- hsa-miR-339-5p
- hsa-miR-346
- hsa-miR-34a-5p
- hsa-miR-361-5p
- hsa-miR-373-3p
- hsa-miR-375-3p
- hsa-miR-378a-3p
- hsa-miR-378a-5p
- hsa-miR-423-3p
- hsa-miR-425-3p
- hsa-miR-484
- hsa-miR-505-3p
- hsa-miR-615-3p
- hsa-miR-652-3p
- hsa-miR-7-5p
- hsa-miR-744-5p
- hsa-miR-766-3p
- hsa-miR-877-3p
- hsa-miR-877-5p
- hsa-miR-9-5p
- hsa-miR-92a-3p
- hsa-miR-92b-3p
- hsa-miR-940
- hsa-miR-98-5p
- hsa-miR-99a-5p
